# SNARE complex assembly

Organism: Sus scrofa
Source: Gene Ontology annotations
Aspect: biological process
Evidence codes: IBA biological aspect of ancestor; IEA electronic annotation; ISS sequence or structural similarity

The aggregation, arrangement and bonding together of a set of components to form a SNARE complex, a protein complex involved in membrane fusion; a stable ternary complex consisting of a four-helix bundle, usually formed from one R-SNARE and three Q-SNAREs with an ionic layer sandwiched between hydrophobic layers.

Genes annotated directly (4):
- STXBP2 (syntaxin binding protein 2): involved in, IEA; ISS (part of cytotoxic T cell degranulation)
- VAMP2 (vesicle associated membrane protein 2): involved in, IBA
- VAMP3 (vesicle associated membrane protein 3): involved in, IBA
- VAMP8 (vesicle associated membrane protein 8): involved in, IBA

Genes annotated directly: involved in, IEA (6):
- STXBP1 (syntaxin binding protein 1)
- STX4 (syntaxin 4)
- VAMP4 (vesicle associated membrane protein 4)
- SNCA (synuclein alpha)
- TLK1 (tousled like kinase 1)
- CLTRN (collectrin, amino acid transport regulator)

Identifier: GO:0035493
Parent terms: is a protein-containing complex assembly; part of vesicle fusion
